microRNA set: PSMG2
Species: Homo sapiens
Database: miEAA, miRTarBase mature

microRNAs (14):
hsa-let-7c-5p, hsa-miR-100-5p, hsa-miR-1225-5p, hsa-miR-1229-5p, hsa-miR-19a-5p, hsa-miR-19b-1-5p, hsa-miR-19b-2-5p, hsa-miR-2052, hsa-miR-503-3p, hsa-miR-548ag, hsa-miR-548ai, hsa-miR-548ba, hsa-miR-570-5p, hsa-miR-595
